Organism: Drosophila melanogaster
Source: FlyEnrichr library GO Biological Process GeneRIF Predicted zscore
Set type: genes predicted for the term from their co-expression with genes already linked to it

Genes (61):
18w AGO1 bowl Cad96Ca Cad99C CG3632 Cip4 Cirl dally dia Dll Dredd Dys ec EcR Egfr elB Eph esn ewg eyg Fas3 fj fw fz2
Gli grh gzl Inx2 Itpr knk Lrt mew mirr modSP mth noc Nrg Nrx-IV ogre Pcf11 PGRP-LC PlexB qsm rols sano sas Sema2b Ser shf
sinu TBPH tkv Tnks tsl uif vari vvl wit wnd zfh2

Gene set: regulation of protein secretion (GO:0050708)
